Gene set: T Cell Marrow CL:0000084
Species: Mus musculus
Database: Enrichr library Tabula Muris
Set type: marker genes of a cell type
Resource: https://tabula-muris.ds.czbiohub.org/

Genes (78):
- Xcl1 (chemokine (C motif) ligand 1)
- Klrc1 (killer cell lectin-like receptor subfamily C, member 1)
- Gbp4 (guanylate binding protein 4)
- Kbtbd11 (kelch repeat and BTB (POZ) domain containing 11)
- Csrp3 (cysteine and glycine-rich protein 3)
- Klrc2 (killer cell lectin-like receptor subfamily C, member 2)
- Lime1 (Lck interacting transmembrane adaptor 1)
- Themis (thymocyte selection associated)
- Samd3 (sterile alpha motif domain containing 3)
- Inpp4b (inositol polyphosphate-4-phosphatase, type II)
- Ctla4 (cytotoxic T-lymphocyte-associated protein 4)
- Ppm1j (protein phosphatase 1J)
- Skap1 (src family associated phosphoprotein 1)
- Cxcr3 (C-X-C motif chemokine receptor 3)
- Arl4c (ADP-ribosylation factor-like 4C)
- Cd6 (CD6 antigen)
- Itk (IL2 inducible T cell kinase)
- Cd5 (CD5 antigen)
- Prkch (protein kinase C, eta)
- Lck (lck proto-oncogene, Src family tyrosine kinase)
- Cxcr6 (C-X-C motif chemokine receptor 6)
- Tnfrsf25 (tumor necrosis factor receptor superfamily, member 25)
- Sh2d2a (SH2 domain containing 2A)
- Ptpn22 (protein tyrosine phosphatase, non-receptor type 22 (lymphoid))
- Evl (Ena-vasodilator stimulated phosphoprotein)
- Cd96 (CD96 antigen)
- Ccl5 (C-C motif chemokine ligand 5)
- Fyn (Fyn proto-oncogene, Src family tyrosine kinase)
- Ms4a2 (membrane-spanning 4-domains, subfamily A, member 2)
- Il18r1 (interleukin 18 receptor 1)
- Sytl3 (synaptotagmin-like 3)
- Eomes (eomesodermin)
- Icos (inducible T cell co-stimulator)
- Klrd1 (killer cell lectin-like receptor, subfamily D, member 1)
- Fcer1a (Fc receptor, IgE, high affinity I, alpha polypeptide)
- Cd28 (CD28 antigen)
- Trat1 (T cell receptor associated transmembrane adaptor 1)
- Cd226 (CD226 antigen)
- Tbx21 (T-box 21)
- Tnfrsf18 (tumor necrosis factor receptor superfamily, member 18)
- Klrk1 (killer cell lectin-like receptor subfamily K, member 1)
- Cd160 (CD160 antigen)
- Sh2d1a (SH2 domain containing 1A)
- Cd7 (CD7 antigen)
- Ctsw (cathepsin W)
- Lef1 (lymphoid enhancer binding factor 1)
- Itgb7 (integrin beta 7)
- Alox15 (arachidonate 15-lipoxygenase)
- Sytl2 (synaptotagmin-like 2)
- Cd2 (CD2 antigen)
- Zap70 (zeta-chain (TCR) associated protein kinase)
- Hrh4 (histamine receptor H4)
- Cd3e (CD3 antigen, epsilon polypeptide)
- Ehd3 (EH-domain containing 3)
- Gimap4 (GTPase, IMAP family member 4)
- Lat (linker for activation of T cells)
- Gimap8 (GTPase, IMAP family member 8)
- Nkg7 (natural killer cell group 7 sequence)
- Cd8a (CD8 subunit alpha)
- Camk4 (calcium/calmodulin-dependent protein kinase IV)
- Tcf7 (transcription factor 7, T cell specific)
- Cd3d (CD3 antigen, delta polypeptide)
- Gimap7 (GTPase, IMAP family member 7)
- Prkcq (protein kinase C, theta)
- Il2rb (interleukin 2 receptor, beta chain)
- Tigit (T cell immunoreceptor with Ig and ITIM domains)
- Cd247 (CD247 antigen)
- Crtam (cytotoxic and regulatory T cell molecule)
- Thy1 (thymus cell antigen 1, theta)
- Prf1 (perforin 1 (pore forming protein))
- Cd3g (CD3 antigen, gamma polypeptide)
- Traf1 (TNF receptor-associated factor 1)
- Sidt1 (SID1 transmembrane family, member 1)
- Nsg2 (neuron specific gene family member 2)
- Tnfrsf9 (tumor necrosis factor receptor superfamily, member 9)
- Gpr174 (G protein-coupled receptor 174)
- Bcl11b (B cell leukemia/lymphoma 11B)
- Txk (TXK tyrosine kinase)
